Phenotype: regulation of blood coagulation
Species: Danio rerio
Database: ZFIN single-gene phenotypes, by affected structure or process
Description: Any process that modulates the frequency, rate or extent of blood coagulation.
Identifier: GO:0030193
Parent terms: is a regulation of response to external stimulus; is a regulation of coagulation; is a regulation of wound healing; is a regulation of hemostasis
Regulates: regulates blood coagulation
Child terms with annotated genes: negative regulation of blood coagulation (1); regulation of fibrinolysis (1)
Aspect: biological process

Genes whose perturbation gives this phenotype (1):
- serpinc1 (serpin peptidase inhibitor, clade C (antithrombin), member 1): (process quality) serpinc1<zf548/zf548> ZDB-PUB-140507-1

Further genes annotated to more specific terms (1):
- runx1 (RUNX family transcription factor 1)
